Gene list: DHX9
Species: Homo sapiens
Database: Harmonizome dataset Pathway Commons Protein-Protein Interactions
Description: DEAH (Asp-Glu-Ala-His) box helicase 9. This gene encodes a member of the DEAH-containing family of RNA helicases. The encoded protein is an enzyme that catalyzes the ATP-dependent unwinding of double-stranded RNA and DNA-RNA complexes. This protein localizes to both the nucleus and the cytoplasm and functions as a transcriptional regulator. This protein may also be involved in the expression and nuclear export of retroviral RNAs. Alternate splicing results in multiple transcript variants. Pseudogenes of this gene are found on chromosomes 11 and 13.[provided by RefSeq, Feb 2010] (NCBI Entrez Gene Database, 1660)
Link: http://www.ncbi.nlm.nih.gov/gene/1660
Set type: interacting protein
Association: protein-protein associations from low-throughput or high-throughput protein-protein interaction data
Measurement: association by data aggregation

Genes (2369):
LMO7, FUBP1, TAF12, HEXIM1, SEPTIN2, FARS2, ASF1B, CALCOCO2, HSD17B10, CCT8, LSM12, PSMC1, RPL11, H2AC12, RIOK1, AFG2B, GUF1, STRBP, NHP2, GNA12, MOGS, POLRMT, NASP, CALR, BMS1,
DOK7, MCM7, ACTN2, NIPBL, NACC1, DIAPH1, CCDC59, NUP155, GFPT1, H1-6, PPP2R1B, IKBKE, CPT1A, POLR1C, RARS2, LSM14A, TUBA1B, NSF, SIN3A, QPCT, EIF5B, JUN, RBM3, PHB1, DSG1,
DOCK1, CDK12, ATP5F1B, SLC1A3, HSPE1, RPS23, YAE1, BAZ1A, GSK3B, PRKD1, ATXN10, UTP3, HSP90AA2P, ENO3, LDHB, TARDBP, NEDD8, POTEE, PGAM1, RPS26, DNM2, H3C15, DAPK3, RBSN, POLD1,
GRSF1, CYRIB, ATP5F1A, UBE2M, COA6, F8, MRPS9, ADK, TPI1, DNAJB1, GOLGA2, FMR1, MCM5, SUMO3, SNRPD2, TUBB1, RPL5, INTS5, FN1, KRT6C, GNA13, TRMT112, SUGT1, NOP9, HADHA,
QKI, NCAPH, TANK, H2BC7, IPO8, RAE1, ATP4A, ATP9A, RTCA, PICALM, VSIG8, MGME1, CFL1, MLF2, WDR5, RUVBL2, EZH2, CSNK2A1, NUFIP2, PABPC3, CUL5, S100A7, ARF6, RBMY1A1, ITPR3,
EIF2B4, PYGL, ATAD3A, CSNK2A2, HSPA4L, PSMD8, IPO9, NOP14, TNKS, RAVER1, ATP1A4, ESR1, POLR2A, ERLIN2, ARID1A, GLYR1, RAB11FIP5, MYO15B, ASCC2, PES1, HS2ST1, THBS1, PEF1, CSNK2B, KAT2A,
HARS1, SAFB, GDI2, RBM42, HYOU1, SUMO2, HNRNPA1, AARS1, RPS24, CTCF, HSPA5, FOXK2, SPG7, PRMT1, XPNPEP3, TBKBP1, PCLO, NEDD4, EXOSC6, MSH3, CWF19L2, MRPL18, KIF5B, PKM, H2BC9,
WRAP53, RPS3A, HELQ, NEFH, AZGP1, HDAC6, MLH1, MED14, LSM14B, CAT, NELFA, NPEPPS, KRT18, BRI3BP, RRP1, GTF3C4, INTS14, HNRNPA2B1, NFIA, PPP3CA, EXOC2, SLTM, NRDC, UBE2N, UHRF1,
RPL36, PEG10, EIF3K, SET, SLC16A3, SRP54, CS, SUZ12, ATP5PD, SF1, CNOT3, SMARCA1, CYRIA, UTP14A, DLD, MEX3C, AGO3, IRGQ, RPA2, CDK1, ZFR, SHMT1, RHOT1, GMFB, EIF2B2,
ADAR, NAP1L1, FERMT1, PKP3, GRPEL1, CSTB, MAD1L1, CAPG, ANP32A, GTPBP1, UBA52, EXOC5, RAC1, FLCN, ACIN1, CAMK2D, SYNCRIP, GRK3, CYP2C8, PTK2B, ATIC, RPL4, ERI1, NOP16, TUBA1C,
TEX10, RPTN, H2BC15, IVNS1ABP, POLR3D, NME4, CENPV, RFC1, ABT1, GRB7, KRT76, GALK1, LAS1L, FBXO22, ADD3, ASNS, NUP214, LANCL1, MRPL43, LSM1, SF3B5, GFPT2, PDCD6, HEBP1, PBRM1,
PCF11, GAPDH, HNRNPH2, PRDX3, KRT33B, PARVA, H2BC26, MRPL9, CCT2, TNIK, PLIN3, ITGB1, EIF3L, POP4, SF3B3, BRD8, CBLB, NSMAF, EMG1, PDCD11, CCAR1, UBA7, APBB1, CAVIN1, MCM2,
IMPA1, TUFM, CORO1C, CNOT10, CAPN2, EZR, GPD2, RBBP7, PPA2, NCOR2, RPL38, LSM7, NUSAP1, ALDH2, NOTCH3, ARRB1, USP39, SRPRA, DNAJC7, NSRP1, TAF9, GNAS, ACTL6A, PRPF3, RPS20,
SRRM2, EIF4A3, CDK3, CNOT1, MRPS15, SSR1, PSMA5, CLTC, RBMXL2, BZW1, ASCC3, DDX3X, NUAK1, CLASP1, TRIM56, HTRA1, PIK3R2, VPS45, CYP4Z2P, VPS35, RNF2, ALDH3A2, MOV10, MYH10, MMP2,
MED4, ERH, TOLLIP, AGPAT5, KPNA6, ARHGDIA, RCOR1, PIK3R4, DHX33, ANP32B, ADGRF5, TJP2, WDR18, H2AC6, MRPS34, UGDH, FKBP1A, PPL, RPL10L, SMARCA2, RACK1, RING1, RRP1B, H1-2, TAOK2,
KIF5C, HNRNPAB, A1CF, PACS1, RAD21, PELP1, SMARCC2, NSUN5, YWHAQ, TOMM70, POGZ, DDX6, TRUB2, GSK3A, HNRNPC, RPS6KA2, UBR5, EIF3D, TOX4, DLX4, RFC3, WBP2, EIF3M, DAGLB, CCT7,
CCDC88C, ZFP91, KRT7, CSTA, S100A10, PRPF19, ZNF787, CENPE, MRPS27, AURKB, RPL13A, WAPL, TIMM50, CALM1, CUL2, CALD1, CKAP4, DNM1L, PRKCD, RPS29, RPL37A, SLC25A24, DDX54, INTS12, DOK1,
CLTCL1, MRTO4, VCAM1, AGO2, LIMA1, XPO7, ATP1A1, KRT17, COPS5, HNRNPH1, PPP1CA, ALDOA, STK4, PLRG1, MCCC2, SERPINB4, ACOT9, ZNF300, SURF4, TNXB, GMDS, EPB41L2, S100A8, DNAJA2, CKB,
WDR36, CSTF3, SFN, MRPL41, H2BC21, GANAB, TMEM160, IDH2, MPO, RPS10, FEN1, ALDH9A1, KRT85, CHTF18, ARF3, ARF1, PCBP1, MAT2A, PFKP, DDOST, TRIM23, CHD3, DCTN1, ESF1, SNRPB2,
LRRC59, DUT, SLC1A5, TGM3, PGD, MAPK8, TDRD5, PSMC6, PTCD1, FASN, FLG, LRWD1, H1-5, RAB3GAP2, EIF2S1, PPP1CB, SUPT16H, CCDC9, KRT4, SH3BP1, RPL29, METTL13, LRPPRC, RPS19, OPLAH,
SPATS2L, TCOF1, FARP1, ITGB2, BLM, NOP58, FERMT2, HNRNPH3, NARS1, SERPINB3, HNRNPCL1, POLR2D, PRP4K, L3MBTL3, MRPS26, ACADM, KIF5A, GNB2, TMC1, IDH1, NOC2L, PSMD11, NME2, PRDX6, SNRPE,
TCERG1, AAK1, TARS2, NSUN4, ARSB, RBM39, ESYT2, TSN, GSDME, TFB2M, STBD1, PHF5A, STXBP2, PARP4, TAF15, HAX1, APOBEC3C, FSCN1, GOLGA4, PAIP2, NBPF8, INTS10, SLC25A31, LARP1, FOXK1,
PRDX4, GM2A, PARVB, LRRFIP2, POLR3E, LDLRAP1, RRS1, SLC3A2, DDX28, KCTD17, TRIM28, H1-0, ATAD3B, G3BP2, HNRNPLL, HPRT1, CAPZB, PUF60, KYAT3, PCNA, HSPA7, KIF4A, TUBA3C, TUBA8, SFMBT1,
ADNP, IQGAP2, ASPH, WASHC5, LRRFIP1, PKN2, GTPBP2, PAICS, LGALS7B, USP10, MAGT1, XRCC4, PPP2R2D, SMARCAL1, S100A9, DDX24, CSE1L, RPL28, PRMT5, ATP6V1H, WDR77, SRRM1, RPS16, EHD1, LRRC47,
PRKCA, RPF2, PSMD2, PRKAA2, ARHGEF1, BCLAF1, GRB2, CHCHD1, AUH, AIMP2, ROCK2, PHGDH, SRPK2, SSBP1, SYK, PBXIP1, CBX3, KIFBP, SRSF3, MPRIP, LARP4B, STK3, MYO1E, SNRPF, POLR3A,
KLHL12, LGALS3BP, TPM2, GART, PPP2CB, NAA38, CCT4, TOE1, MAP2K2, MATR3, PPP2CA, DLAT, HUWE1, ETFA, ZBTB4, TMEM33, PRKAG1, H2AC7, TRRAP, NISCH, HNRNPA1L2, SP1, MRPL16, POLD3, DCUN1D1,
TP53, DLST, PPP2R2B, RBM45, SF3B2, XAB2, AIFM1, GOLGB1, GSTM1, THRAP3, UBAP2L, KMT5C, COBLL1, COPS6, ANXA2, KYNU, RPS6KA6, PPP2R1A, SEPTIN7, PDLIM7, GTPBP4, CHLSN, KTI12, KRT16, CHD1L,
THOC2, ABCF3, ATP5F1C, CLP1, ACAD9, RPL7, CARD9, SNW1, FAM91A1, ZMAT3, RAB10, PFKL, ENO2, HSPA1L, SRSF6, ARFGEF2, E2F3, DDX39B, DDRGK1, KTN1, PRKDC, PDIA6, YWHAE, LRRC15, MTA2,
COPG2, APOB, COPA, LONP1, SMARCB1, RPS6KA3, ORC3, FBL, PLCD3, KIF21A, SLC25A5, MRPL12, APBB1IP, RPL27, RPA1, FLNB, POTEF, STAU2, BEND5, MRPS2, LIN7C, RAB5B, TRIM45, ATP2A3, PSMA2,
EIF4G3, JUP, CPSF6, CFAP410, PFN1, FBXL13, F7, LARP7, TFG, TPM3, PSMB1, ALDH1B1, DDX55, DECR2, UBA5, THOC1, H2BC18, MARCKSL1, PGAM5, EPB41L5, COXFA4, PSEN1, IGF2BP1, RPS6, DARS2,
TRMT61A, EBNA1BP2, ATAD3C, KRT9, DYNC1LI1, PAK1IP1, MTPN, DDX21, SLC25A6, CIZ1, WDR6, TFPI, NXF1, GOT1, SCYL1, STAT3, WDR43, DNAJB11, RBM22, SRPX, SPTAN1, SLC25A4, MTHFD1L, PAXIP1, CAMSAP3,
HNRNPR, WBP4, HNRNPUL2, SMU1, MCM6, TARBP2, PPP1CC, LARP4, FKBP8, TLN1, CELF1, PIP4K2A, TP63, DUS3L, PGAM4, TMED10, CCDC86, KIF11, COL8A1, RNPEP, PLOD1, SCYL2, ABCD3, RDX, WIZ,
DNAAF4, EIF3H, HPSE, LIN28B, PRPF39, ILF3, IRS4, ISY1, NFATC2IP, MAP4K4, TMX1, TRMT6, RPLP2, PSMB2, PRXL2A, SPRR2A, TEFM, CPSF3, SRSF7, GSN, ZBED4, PRKCSH, PTBP3, ENY2, MARK3,
NMT1, CLIC1, SF3B4, NELFE, PABPC4, DIDO1, DHX30, PSMD12, RFC2, MRPL48, TMEM109, DDX39A, RPS17, ALDH18A1, UFL1, CTNND1, INTS3, ATP2B4, SRP68, SMPD4, CHTOP, IQSEC1, RPL19, SLK, HSPA6,
STAG1, EML4, WDR45B, RFC5, GTF2B, CHERP, MAPK14, ATG4A, VCP, ALKBH5, PCBD1, EIF4B, PKP1, PFN2, RPL26L1, VPS13D, PDIA3, DHX57, GULP1, MRPS28, H1-1, RBM4B, GRK2, CAND1, RACGAP1,
COPB2, BRCA1, DNAJC9, CORO1B, MDH2, SNRPC, DRG1, KRT6A, SNRPA1, KDM1A, RPP30, MAP3K1, EIF2S2, THOC6, MRPS35, SART1, CTTN, KRT78, CAPRIN1, ZC3H4, CNDP2, RRBP1, CDK9, MRPL40, TMED2,
KIF2A, RPP38, POLDIP3, RAB33B, GLO1, VRK1, SDAD1, OGA, PSMC2, HSP90AB1, HNRNPK, POLR2B, CBR3, SETX, ACTR2, DSG4, EXOSC2, ABLIM3, COLGALT1, GAR1, PUS7L, H2BC17, ZNFX1, EP400, NSD2,
PRKAA1, NUMA1, H2AC13, RPL14, CCDC180, HSPA9, SEC61B, TKT, EIF4E, CORO7, KRT19, GNL2, RPN1, KARS1, ELAVL1, EIF3B, EGFR, TXN, HARS2, ARHGAP4, THUMPD1, TUBB4A, RBM14, SHC1, ATP5PO,
ACAT1, KHSRP, NUF2, LYAR, MAP1A, TUBGCP2, SDHA, SSRP1, RBM15, H4C6, MARK2, SPECC1, MYO1B, API5, COPG1, LACTB, TAGLN2, KRT73, ORC2, CEP250, PYCR3, RPS7, ENAH, BABAM2, RNMT,
KRT6B, UTRN, RPS4X, DNAJB5, RPL36AL, MAP2K7, SMC3, THEM6, CLGN, CNOT11, RO60, C18orf32, PWP1, GABARAP, ANKRD30B, POFUT2, HDGF, EXOSC4, YTHDF2, ETV6, PUM1, LARP1B, PSMB4, SLC27A4, ATM,
CTSD, RPL35, ME2, AGO1, AP2B1, PPIA, ENOX2, SNU13, SOS1, XPO5, RPL13AP3, ERLIN1, ATP5F1D, DDX47, DOCK8, SUN2, SPR, PSMB5, CCDC137, GEMIN5, MSH2, TCF7L2, RPLP0, DDB2, LLGL1,
MRM1, LDHA, PRDX1, CDC42, CPSF1, FER, A2M, NOA1, NSDHL, NAT8B, CCT5, DHX38, HRNR, MYH1, HIRA, CPNE3, SUGP2, SEPSECS, PRPF4, SLC27A2, DYNLL1, MAPKAPK2, LPCAT1, DARS1, RPL15,
MBNL1, PLEC, GPKOW, ATP1A3, POLR1G, SNRNP40, CYFIP2, GFAP, NHERF1, ARPC2, INTS15, LIN7A, MYH14, RPS27L, EIF6, RPL6, GEMIN4, STOML2, RPL10, SERBP1, PCCB, POLR2C, DHX16, SCAF4, SFPQ,
ERGIC3, GNA14, FXR1, HADHB, PSMA4, RPS4Y2, EEF1A1, SAMHD1, VASP, HDLBP, RXRB, TBP, POP1, RAI14, UBL4A, VAV2, RRP15, ABCB1, CD59, SLC25A12, S100A11, BPIFC, TRA2B, DENND3, MBD3,
DGAT2L7P, RPL36A, ATP5MG, ACLY, TOP2A, HNRNPD, GSTP1, NME1, AAMP, SHMT2, SMARCA5, SNRNP70, TBL1XR1, RCN1, LMAN2, GPC4, SEPTIN9, SHROOM3, KRT31, MICU2, SON, ITGB4, RBMX, KHDRBS1, FAM120A,
ATP6V1B2, MTREX, HDAC1, NFIC, TTBK2, HSPD1, CDC73, PPA1, PRPF40A, SEC16A, HSPA8, LGMN, CUL9, MRPL47, DHCR24, SMN2, AHSA1, VTN, ILKAP, TCP1, PIGK, GUCY2F, VAV3, KPNB1, PIK3CB,
UBE2L3, AP3B1, ZNHIT3, RAP2C, RELA, SLC2A1, CELF2, CDC16, SEC13, KRR1, SCD, ZNF207, H2BC1, EEF2, GNL3, ANKFY1, WDR33, PRKAB2, PRKAR2A, SEC24A, KRT5, TIMM9, KIFC1, WDR48, GNAO1,
PIM1, PDHB, EEFSEC, HNRNPA3, MYL6B, PABPC1, H1-4, CSK, ATG16L1, AP2M1, TWF1, LRRC8C, NARS2, MYH9, AKAP1, TOP1, H2AC20, CYFIP1, ARPC3, COPE, PSMC4, SPECC1L, GSTM3, INTS13, MDN1,
ARHGEF7, BUB3, RBM19, RPS8, MAP3K11, GATAD2A, TJP1, RPL7A, NCAPD3, CDC5L, TAOK1, TECR, SMC1A, CLPB, SUB1, H3-3A, CLPX, TNRC6B, PRKRA, TTN, SRP19, KLC1, PGM2, PLS1, MYO18A,
DHX37, RTRAF, HAT1, LARS1, UBE3C, HLA-B, EPS8L2, NIP7, SLC25A13, MORF4L1, NCBP1, NUP205, VDAC2, NIBAN1, TRIM29, VPS33B, GTF2E2, MYBBP1A, AP1B1, ACTN3, TNPO2, MRPS7, PHF3, RPL8, NDUFAF4,
POLG, KRT10, NEK1, SLC25A3, CAMK1D, MYL6, GLA, ACTR3, S100A2, NFKB2, ZC3H14, WDFY3, TRAP1, RPLP1, PHF1, RRP9, MAP3K14, NCOA7, SERPINH1, KRT3, DHCR7, APEH, DNAJB6, STRAP, IK,
RBM28, TUBG1, NUDT21, SRPK1, MRPS16, ARG1, HIP1R, CAVIN3, GNB1, ALDOC, RCN2, PDCD6IP, CPSF2, NQO2, CDC37, FLNC, YTHDF1, AHCY, SEC24C, PRKACB, BUB1B, RAB13, RASAL3, NUDT16, PTCD3,
PRKCI, DHX8, UCHL5, TIA1, PSMC3, PLK1, CDK2AP1, KRT80, RNPS1, CBX5, PYM1, EIF5A, RPS13, NEK9, SERPINB2, TRIM41, TARS1, HERC5, FTSJ3, SREK1, ARHGEF2, RBM15B, EXOSC9, ATP6V1A, ACO2,
EIF5A2, METTL1, H3C2, BAG4, AKAP8L, SGPL1, EPB41L1, AQR, NAP1L4, BMP2K, RPS21, G6PD, EXOC3, ATP1A2, MARCKS, SMARCE1, SRSF1, RNF149, MTHFD1, HSP90AB2P, NOP53, PPP2R2A, DOCK7, TMEM126B, NCKAP1L,
SACK1H, BCKDHA, NR2F2, DDX56, NOB1, SF3B1, CCM2L, TRIM25, DPY30, NUP210, RPL37, ZC3H15, EIF5AL1, IL7R, HERC2, CDC23, HACD3, ACTA2, SRPK3, PSMA7, RPL17, H2AJ, RPS14, IQCB1, ANXA1,
NCSTN, SQOR, PPIL4, SPRR2E, BCAS2, RPL22, PPP3CB, KMT2D, NFKB1, HTATSF1, MRPL24, TUBB4B, KRT75, SACS, RPS11, CBS, WRN, SEC23B, RBM17, H2AZ2, INPP4B, EIF3I, DTYMK, RUVBL1, PEG3,
ACTG1, DCD, PRPF8, NIPSNAP1, MAP4, S100A16, ZNF638, CNN3, LAD1, CHD7, MVP, SLC4A5, NAT10, EEF1E1, RBM26, ATP5PB, SNRPD3, YWHAZ, DYNC1LI2, KRT24, DDX41, ZNF510, MEPCE, LSG1, MLEC,
EIF4G2, AHCTF1, S1PR5, IMP3, RASSF5, ILF2, PWP2, EEF1A2, HNRNPM, TRIM21, RPA3, HSPA12A, G3BP1, CTNNB1, HSP90AA1, PAK4, DHX29, EIF2S3, EIF3C, RPS15, DOCK2, RAD50, H2AC14, RPL21, PDXK,
TPM1, ATG4B, GNAL, CARS1, CKAP5, HSP90AB4P, YLPM1, GTF3C2, DKC1, H2BC12L, GFM1, ACTBL2, SNRPA, RPL13, ACACA, U2AF2, SMARCD1, YARS2, LYZ, ZRANB2, RPL24, ATP6V1G2, CMAS, DEPDC7, METTL16,
SUPT5H, STIP1, IGF2BP2, FAR1, RFC4, CRKL, GRK5, FTO, RPS25, DDX1, EPB41, PRKCZ, ACTN1, SNRPN, RBM12B, CCNT1, EPPK1, AP2A1, CDSN, MRPL15, AZI2, TNFRSF14, EIF4A1, ATG7, SLX9,
H2BC13, ARF4, DPF2, SRSF10, HTR7, ZNF676, PIK3R1, SF3A2, TFAM, TFRC, DCPH1, FUS, STAU1, TMOD3, TSR2, ATP2B1, PIK3CA, SSB, XRCC5, NEXN, WDR1, YTHDC2, COG8, FLNA, NCAPD2,
CBR1, MAGED2, KRT15, GLUD1, SDHB, FBXO46, TRMT2A, XPO1, PGAM2, SUMO1, FYCO1, DIS3, KRT14, DDX17, C19orf53, WWOX, OTUB1, CSDE1, TIAL1, ACTN4, LUC7L, TUBB, ZC2HC1A, EDC4, LUZP1,
HELLS, CUL1, ANXA7, URB1, H3-4, PLAA, TP53BP1, FBXO6, MICU1, DDX19B, AHNAK, ESRP2, YWHAG, POF1B, MDM2, ACADS, UBC, CALML5, IKBKB, MRPS17, LLPH, TSR1, POLR1A, COPS3, ARPC1A,
SPTBN1, SRSF5, TPR, PLS3, POLR2H, SMARCA4, KBTBD6, AURKA, TMPO, SERPINB12, DNM3, CDK2, TSG101, IQCH, POLD2, PNPLA6, KRT77, NKAP, GTF2E1, MIF, BIRC2, PTMA, RPL18, NUFIP1, INTS1,
CHI3L1, NUP37, H2BC11, NIBAN2, IDS, PINX1, EHD4, RPS4Y1, RPL34, PSMC5, TNPO1, MSI2, ELMO2, IFI16, GSPT1, MCM3, USP15, DDR1, SPRR2G, UPF1, CTPS1, PLOD3, GTF2I, PABPN1, DDX27,
MPG, DHRS2, CHEK1, CSTF1, TF, RBBP5, RPL32, C8orf33, EPRS1, FBXW4, FAF2, PSMD4, PTPN11, KRT13, SRP9, MPHOSPH10, TUBGCP3, SNRNP27, SLIRP, NUP98, LTV1, MELK, SMARCAD1, TAB1, BUB1,
SIK2, DNM1, DHX36, ZCCHC8, FHOD1, GTF3C5, MYL12A, TGM1, MKI67, LGR4, EIF3E, LBR, CLINT1, PRH2, EHHADH, PPIG, ABLIM1, NACA, LGSN, GVINP1, CAPNS1, FYTTD1, SMCHD1, ADD1, GNAT3,
PRR4, XRN2, EIF3A, NOP56, ACAA1, VARS1, HMGB1, DYNC2H1, COL17A1, YBX3, PAN2, EMD, PURA, PUM3, EXOC4, HMGB2, EIF2B3, HNRNPF, IPO5, PRPF38B, PSMD6, HSCB, APEX1, SLC7A5, GYS1,
EXOC7, DDX18, YBX1, EEA1, DAZAP1, ACTC1, MRPS5, MTAP, RPS2, DNAJA1, LUC7L2, TRIP13, HSPA4, GNAI2, HDAC2, IGHM, CAPZA1, LLGL2, CCT6A, PTBP1, GGH, BUD23, AGRN, ATG3, DCTN2,
CDK5, MRE11, BRIX1, OGDH, MBD2, TMED9, HSDL2, DIAPH3, PPIB, ABCF1, MAP7, YBX2, RPL3, POLR2I, CSNK1A1, OXSR1, TSLIG3C, SARS1, NUDC, RPUSD2, EIF4G1, NELFCD, NUP93, RBM27, AFG3L2,
PDHA1, SNRNP200, TUBB8, KRT2, CTNNA1, LRRC40, FLII, H1-3, AP3D1, GNB4, PPP1R10, TAB3, DSC2, KRT8, HDAC5, SRSF11, SLC16A1, ABCD1, BASP1, SF3A1, VARS2, LCP1, KEAP1, HSD17B8, ZNF326,
SEC61A1, TSLIG3A, UBA1, SPRR2B, CAP1, UBE2I, STK10, RPL18A, SOX15, P4HB, TSLIG3B, GMPS, RPS19BP1, RPL26, EXOSC1, RANGAP1, SEC31B, SCCPDH, TRIP12, FGFBP1, DICER1, CHD4, H2BC3, MRPS31, SEC22B,
RPS6KA4, PSMD14, RPS6KA1, MAGED1, DBN1, KCNAB1, DNAJC13, TBC1D15, SMC4, PRPH, TRA2A, PSMD1, TUBA3E, CUL4B, ABAT, ASAH1, PIAS1, DMAP1, CDKN2AIP, UQCRC2, UNC80, KCNAB2, DST, IFRD1, SHOC2,
KRT35, DDX42, SRSF4, XRCC1, GARS1, DPYSL2, RPS28, FIP1L1, CDC27, TUT4, GATAD2B, MRPL22, RPS18, NIPSNAP2, ASF1A, TPP1, FCF1, ATP2B2, DSP, BZW2, MET, PYGB, RPL7L1, NOMO1, TOP2B,
DDB1, VIM, PAK1, LIN28A, SCAMP3, SART3, TBC1D2B, EIF2AK2, RECQL, AMPD1, HNRNPU, GTF3C3, LAMB2, U2AF1, RCC2, SEC23A, ARPC4, RRM1, HNRNPL, TBL2, PHB2, ZNF346, NBN, TFE3, POLE,
EIF3G, DIMT1, RPN2, CANX, HBS1L, PPP1R12A, OTULINL, RANBP2, MARK4, DDX23, SRRT, MRPS11, SNRPB, TUBB6, RPL35A, ACTG2, SCAF11, SQSTM1, RNASEH1, HNF4A, LSM2, DDX19A, FARSB, CCNA2, NDUFS1,
LSM6, OFD1, MYO1C, DYNC1I1, SMURF1, SNRPD1, PUS1, RTCB, STK33, NUDT1, H2AC4, BTAF1, CMYA5, EPDR1, UBB, MTFMT, PGK1, CCDC124, GPRC5A, PKN1, GABARAPL2, BYSL, IKBIP, RAB15, ZNF512B,
SNRPG, MAP1LC3A, XPO6, M6PR, ARHGAP1, TUBB3, EED, MAP1B, MAPK13, PPP1R9B, MYLK2, BABAM1, ANAPC1, EXOSC5, RPL23A, DNAJC10, RBM12, LSM3, PATL1, NDC80, DHX15, SCIN, SERPINB8, RPL10A, FNIP1,
PSMD13, ZWILCH, PRDX2, PEBP1, S100A6, ILK, CEBPZ, PECR, BCAP31, TGS1, RAN, MAPK1, AFG2A, NPLOC4, CCNB1, ECH1, H1-10, ZNF148, FDFT1, HKDC1, RAD18, YTHDF3, ESYT1, H2AC25, PCBP3,
RPL27A, ARPC5, AP2S1, PUS7, PARP1, DDX50, OLA1, ALB, FXR2, UBD, CAMK2G, MRPS14, TSLIG2, MFAP4, IGHG2, UBTF, NBR1, PIP, APOBEC3B, NOP2, NPM1, IGKV1-5, RHOT2, CAMKK2, OGDHL,
RNH1, HSPA1B, EXOSC10, TTK, RRP12, PSMD3, ALPI, ENO1, NR2F6, RPS12, PRKACA, LMNA, GAK, HEXIM2, RBBP4, PDIA4, CRK, ZC3HAV1L, PUM2, CTPS2, DYNC1I2, MRPS22, DTD1, SYMPK, ATP2B3,
PNO1, CIRBP, UACA, MTDH, ADCY5, CAD, MAP1S, HEATR3, KRT1, ARAP1, UPF2, UNC45A, IQGAP1, RPSA, NELFB, HNRNPDL, NCOR1, SF3A3, P4HA2, MPP2, NRF1, DDX5, GPC6, NOC4L, SUPT4H1,
RAMAC, CFL2, YBEY, POP5, RBBP6, PDF, DAP3, ANLN, ISG20L2, HNRNPA0, SMC2, RPL31, MAP2, EXOC1, ARCN1, ATRX, CTSA, SNUPN, AIMP1, SEH1L, HEBP2, SRPRB, NONO, ZCCHC3, PRPF6,
MAP1LC3B, DCXR, MAPT, LIG3, PCK2, EEF1G, NSUN2, HDHD5, RPL12, SUPV3L1, ETF1, MSH6, NCOA5, TIMM44, SMURF2, TRIM55, BCL7C, XRCC6, ATL3, XPO4, TMEM214, NOC3L, H2BC14, ALAD, DDX46,
ZMPSTE24, PSPC1, MYO6, PRKAB1, PSME3, ANXA6, PPP6R3, INA, GRWD1, AKAP8, RPS15A, RPL30, NOM1, WDR62, RCBTB1, COPB1, RASSF1, ULK3, CRYZ, IMMT, PNN, DECR1, NUP88, KIF27, LPCAT2,
CACYBP, SLC25A1, PCID2, SSR4, MCM4, RAB39A, BAG6, PIK3R3, HSP90B1, NR2C2, DGCR8, KPNA1, H2AX, ACOX1, PSMD7, SLC25A10, EEF1D, POLR2E, PTRH2, PRRC2A, TNK2, CARM1, GPAM, MED1, PRRC2C,
RCC1, MLKL, RBM34, EXOSC3, TUBB2B, AGBL1, H2BC12, BUD31, HSD17B4, FAU, TUBB2A, MCCC1, SMARCC1, RPL23, KRT82, KCNH2, EFTUD2, PGAP1, XPOT, INTS6, GNAI3, NUCLEOLIN, SVIL, MFAP2, ACTB,
NCCRP1, MYCBP2, NUP153, HLTF, C1QBP, CCT3, SRP72, EIF4H, AGL, ATXN2L, MRPS23, PCCA, NCAPG, PARN, ECPAS, HMGB3, CUL3, KPNA2, SERPINB13, PCBP2, BCL2L2-PABPN1, CWF19L1, SRSF9, DEK, RPS6KB2,
ALYREF, U2SURP, PMM1, PRPF31, KIF2C, RPS27, DNAH1, USP48, HSPH1, HINFP, DDX20, PPT1, UTP23, MYO1F, PSIP1, PSMB6, SRP14, UBE2Q1, RSL1D1, DNAH2, IARS1, SAFB2, TUBA1A, ANXA4, GPATCH4,
NIF3L1, ZNHIT6, EXOSC7, RAB7A, EIF3F, HP1BP3, CC2D1A, QARS, YY1, OPA1, RIF1, MRPS18B, PSMA6, TUBA4A, IKBKG, ACOT8, RPS3, TUBAL3, MRPS12, MAP7D1, MYO1A, FIS1, TRMT61B, CPSF7, DBR1,
SPRR2D, SYNPO, RBM10, ATAD1, GEMIN2, CRYBG1, DYNC1H1, LSM4, MRPL11, SRSF2, PFKM, LUZP2, SEC24B, ACTR1A, MCF2L, YWHAB, LAMA5, MYO3B, PKLR, RAB1A, MAP2K3, NOLC1, PRKAG2, PAWR, FANCI,
TNFRSF10D, CPSF4, CHD8, RARS1, STT3A, HSPB1, H2BC5, CNBP, EEF1B2, CDKN1A, TRAF6, CMSS1, ALDH1L2, SYNE1, NKRF, ATP2A2, EEF1A1P5, TBK1, KRT27, FARSA, KCTD12, ACTA1, LENG8, GCN1, MARS1,
ANK2, VCL, ZC3H11A, KRT71, USP7, RBM4, MRPS18C, EWSR1, LIMS1, RBM8A, ATR, POLR3C, SIK3, OAT, GABARAPL1, KLB, IMPDH2, WDR11, CSTF2, CPAP, GYG1, RPS5, IPO7, MORF4L2, MIDEAS,
ATP2A1, PLCB3, RPS9, DDX3Y, ARF5, COIL, PCMT1, HSP90AA4P, ALKBH7, GPI, USP9X, RB1, RALY, TENM3, CUL4A, CDK4, RANBP6, HNRNPUL1, FUBP3, NOP10, SEC63, LETM2, ZC3HAV1, H2AC19, FASTKD2,
GTF3C1, PDPK1, FLG2, SND1, GTPBP10, TRUB1, MARK1, LUC7L3, GMPPA, SCFD2, TNK1, DSC1, IGF2BP3, BAG2, NUDT16L1, CHMP2A, EIF4A2, SFXN3, CNP
